Organism: Mus musculus
Source: TransmiR v3, ChIP-seq

Level 1: binding at a predicted promoter (2):
- mmu-mir-6391
- mmu-mir-101c

Transcription factor: Sirt6 (sirtuin 6)
